Organism: Homo sapiens
Source: GenCC gene-disease validity submissions

Genes (1):
- WEE2 (WEE2 oocyte meiosis inhibiting kinase): limited (autosomal recessive, Ambry Genetics); definitive (autosomal recessive, Ambry Genetics); strong (autosomal recessive, PanelApp Australia) PMID:29606300 PMID:30628060

Disease: oocyte maturation defect 5
Identifier: MONDO:0020837
